Organism: Mus musculus
Source: Mouse Genome Informatics, Mammalian Phenotype annotations of single-gene genotypes

Genes whose perturbation gives this phenotype (1):
- Dh (dominant hemimelia): Dh/Dh<+> PMID:14444358

Phenotype: triphalangia
anomaly in which three phalanges are present in the thumb or great toe
Identifier: MP:0008829
Parent terms: is a abnormal digit morphology
